# anorexia nervosa

Organism: Xenopus tropicalis
Source: Alliance of Genome Resources disease annotations
Evidence codes: IEA electronic annotation

An eating disorder characterized by refusal to maintain a healthy body weight, and an obsessive fear of gaining weight due to a distorted self image.

Associated genes (4):
- akap6 (A-kinase anchoring protein 6): implicated via orthology, IEA based on AKAP6 (Hsa)
- htr4 (5-hydroxytryptamine (serotonin) receptor 4, G protein-coupled): implicated via orthology, IEA based on Htr4 (Mmu)
- igfals (insulin like growth factor binding protein acid labile subunit): marker via orthology, IEA based on IGFALS (Hsa)
- nr3c1 (nuclear receptor subfamily 3 group C member 1): implicated via orthology, IEA based on NR3C1 (Hsa)

Identifier: DOID:8689
Synonyms: AN; ANON
Parent terms: is a eating disorder
